Gene list: acth
Species: Homo sapiens
Database: Harmonizome dataset GeneRIF Biological Term Annotations
Set type: biological term
Association: gene-biological term associations from literature-supported statements describing functions of genes
Measurement: association by literature curation

Genes (48):
- ACD (ACD shelterin complex subunit and telomerase recruitment factor)
- ACE (angiotensin I converting enzyme)
- ADM (adrenomedullin)
- ADRB2 (adrenoceptor beta 2)
- AGRP (agouti related neuropeptide)
- AVP (arginine vasopressin)
- CRH (corticotropin releasing hormone)
- CYP11B1 (cytochrome P450 family 11 subfamily B member 1)
- CYP11B2 (cytochrome P450 family 11 subfamily B member 2)
- CYP21A2 (cytochrome P450 family 21 subfamily A member 2)
- FKBP5 (FKBP prolyl isomerase 5)
- GAL (galanin and GMAP prepropeptide)
- GH1 (growth hormone 1)
- GHRL (ghrelin and obestatin prepropeptide)
- GRIN1 (glutamate ionotropic receptor NMDA type subunit 1)
- HCRT (hypocretin neuropeptide precursor)
- HSD17B1 (hydroxysteroid 17-beta dehydrogenase 1)
- ICAM1 (intercellular adhesion molecule 1)
- IGF1 (insulin like growth factor 1)
- IKZF1 (IKAROS family zinc finger 1)
- IL18 (interleukin 18)
- IL6 (interleukin 6)
- LHX4 (LIM homeobox 4)
- LIPE (lipase E, hormone sensitive type)
- MAOA (monoamine oxidase A)
- MC2R (melanocortin 2 receptor)
- MC4R (melanocortin 4 receptor)
- MIR26A1 (microRNA 26a-1)
- MIR493 (microRNA 493)
- MME (membrane metalloendopeptidase)
- MRAP (melanocortin 2 receptor accessory protein)
- MRAP2 (melanocortin 2 receptor accessory protein 2)
- NR5A1 (nuclear receptor subfamily 5 group A member 1)
- OGN (osteoglycin)
- PCSK1 (proprotein convertase subtilisin/kexin type 1)
- PCSK2 (proprotein convertase subtilisin/kexin type 2)
- POMC (proopiomelanocortin)
- PRKCD (protein kinase C delta)
- PRL (prolactin)
- SELE (selectin E)
- SLC6A15 (solute carrier family 6 member 15)
- SLC6A4 (solute carrier family 6 member 4)
- SSTR2 (somatostatin receptor 2)
- SSTR5 (somatostatin receptor 5)
- TBX19 (T-box transcription factor 19)
- THBS1 (thrombospondin 1)
- THBS2 (thrombospondin 2)
- VCAM1 (vascular cell adhesion molecule 1)
